# DG(20:3n6/0:0/22:2n6)

Organism: Homo sapiens
Source: Harmonizome dataset HMDB Metabolites of Enzymes
Set type: metabolite
Association: protein-metabolite associations by manual literature curation
Measurement: association by literature curation

Genes (108):
- AGK (acylglycerol kinase)
- AKAP13 (A-kinase anchoring protein 13)
- ARAF (A-Raf proto-oncogene, serine/threonine kinase)
- ARHGAP29 (Rho GTPase activating protein 29)
- ARHGAP45 (Rho GTPase activating protein 45)
- ARHGEF2 (Rho/Rac guanine nucleotide exchange factor 2)
- ARHGEF28 (Rho guanine nucleotide exchange factor 28)
- AWAT1 (acyl-CoA wax alcohol acyltransferase 1)
- AWAT2 (acyl-CoA wax alcohol acyltransferase 2)
- BRAF (B-Raf proto-oncogene, serine/threonine kinase)
- CDC42BPA (CDC42 binding protein kinase alpha)
- CDC42BPB (CDC42 binding protein kinase beta)
- CDC42BPG (CDC42 binding protein kinase gamma)
- CDIPT (CDP-diacylglycerol--inositol 3-phosphatidyltransferase)
- CDS1 (CDP-diacylglycerol synthase 1)
- CDS2 (CDP-diacylglycerol synthase 2)
- CEL (carboxyl ester lipase)
- CHPT1 (choline phosphotransferase 1)
- CIT (citron rho-interacting serine/threonine kinase)
- DAGLA (diacylglycerol lipase alpha)
- DAGLB (diacylglycerol lipase beta)
- DEF8 (differentially expressed in FDCP 8 homolog)
- DGAT1 (diacylglycerol O-acyltransferase 1)
- DGAT2 (diacylglycerol O-acyltransferase 2)
- DGAT2L6 (diacylglycerol O-acyltransferase 2 like 6)
- DGKA (diacylglycerol kinase alpha)
- DGKB (diacylglycerol kinase beta)
- DGKD (diacylglycerol kinase delta)
- DGKE (diacylglycerol kinase epsilon)
- DGKG (diacylglycerol kinase gamma)
- DGKH (diacylglycerol kinase eta)
- DGKI (diacylglycerol kinase iota)
- DGKK (diacylglycerol kinase kappa)
- DGKQ (diacylglycerol kinase theta)
- GAL3ST1 (galactose-3-O-sulfotransferase 1)
- GMIP (GEM interacting protein)
- KSR1 (kinase suppressor of ras 1)
- KSR2 (kinase suppressor of ras 2)
- LIPC (lipase C, hepatic type)
- LIPE (lipase E, hormone sensitive type)
- LIPF (lipase F, gastric type)
- LIPG (lipase G, endothelial type)
- LPL (lipoprotein lipase)
- MOGAT1 (monoacylglycerol O-acyltransferase 1)
- MOGAT2 (monoacylglycerol O-acyltransferase 2)
- MOGAT3 (monoacylglycerol O-acyltransferase 3)
- MYO9B (myosin IXB)
- PCYT1A (phosphate cytidylyltransferase 1A, choline)
- PGS1 (phosphatidylglycerophosphate synthase 1)
- PITPNM1 (phosphatidylinositol transfer protein membrane associated 1)
- PLCB1 (phospholipase C beta 1)
- PLCB2 (phospholipase C beta 2)
- PLCB3 (phospholipase C beta 3)
- PLCB4 (phospholipase C beta 4)
- PLCD1 (phospholipase C delta 1)
- PLCD3 (phospholipase C delta 3)
- PLCD4 (phospholipase C delta 4)
- PLCE1 (phospholipase C epsilon 1)
- PLCG1 (phospholipase C gamma 1)
- PLCG2 (phospholipase C gamma 2)
- PLCH1 (phospholipase C eta 1)
- PLCH2 (phospholipase C eta 2)
- PLCZ1 (phospholipase C zeta 1)
- PLEKHM1 (pleckstrin homology and RUN domain containing M1)
- PLEKHM3 (pleckstrin homology domain containing M3)
- PLPP1 (phospholipid phosphatase 1)
- PLPP2 (phospholipid phosphatase 2)
- PLPP3 (phospholipid phosphatase 3)
- PNLIP (pancreatic lipase)
- PNLIPRP1 (pancreatic lipase related protein 1)
- PNLIPRP2 (pancreatic lipase related protein 2 (gene/pseudogene))
- PNLIPRP3 (pancreatic lipase related protein 3)
- PNPLA2 (patatin like domain 2, triacylglycerol lipase)
- PNPLA3 (patatin like domain 3, 1-acylglycerol-3-phosphate O-acyltransferase)
- PNPLA4 (patatin like domain 4, phospholipase and triacylglycerol lipase)
- PRKCA (protein kinase C alpha)
- PRKCB (protein kinase C beta)
- PRKCD (protein kinase C delta)
- PRKCE (protein kinase C epsilon)
- PRKCG (protein kinase C gamma)
- PRKCH (protein kinase C eta)
- PRKCI (protein kinase C iota)
- PRKCQ (protein kinase C theta)
- PRKCZ (protein kinase C zeta)
- PRKD1 (protein kinase D1)
- PRKD2 (protein kinase D2)
- PRKD3 (protein kinase D3)
- RAF1 (Raf-1 proto-oncogene, serine/threonine kinase)
- RAPGEF2 (Rap guanine nucleotide exchange factor 2)
- RASGRP1 (RAS guanyl releasing protein 1)
- RASGRP2 (RAS guanyl releasing protein 2)
- RASGRP4 (RAS guanyl releasing protein 4)
- RASSF1 (Ras association domain family member 1)
- ROCK1 (Rho associated coiled-coil containing protein kinase 1)
- ROCK2 (Rho associated coiled-coil containing protein kinase 2)
- SGMS1 (sphingomyelin synthase 1)
- SGMS2 (sphingomyelin synthase 2)
- SLC27A1 (solute carrier family 27 member 1)
- STAC3 (SH3 and cysteine rich domain 3)
- TNS2 (tensin 2)
- TRPC3 (transient receptor potential cation channel subfamily C member 3)
- TRPC6 (transient receptor potential cation channel subfamily C member 6)
- TRPC7 (transient receptor potential cation channel subfamily C member 7)
- UNC13A (unc-13 homolog A)
- UNC13B (unc-13 homolog B)
- UNC13C (unc-13 homolog C)
- VAV2 (vav guanine nucleotide exchange factor 2)
- VAV3 (vav guanine nucleotide exchange factor 3)

Link: http://www.hmdb.ca/metabolites/HMDB56323
